Gene set: negative regulation of TOR signaling (GO:0032007)
Species: Caenorhabditis elegans
Database: WormEnrichr library Coexpression Predicted GO Biological Process 2018
Set type: genes predicted for the term from their co-expression with genes already linked to it

Genes (142):
- zyg-8 (Serine/threonine-protein kinase zyg-8)
- gcy-28 (Receptor-type guanylate cyclase gcy-28)
- ubr-1 (E3 ubiquitin-protein ligase ubr-1)
- osm-1 (Intraflagellar transport protein osm-1)
- phkb-1 (Phosphorylase b kinase regulatory subunit)
- pad-1 (Protein pad-1)
- tbc-2 (PH domain-containing protein)
- glo-4 (X-linked retinitis pigmentosa GTPase regulator homolog)
- R05D3.12 (DNA topoisomerase 2;Putative DNA topoisomerase 2, mitochondrial)
- dhc-1 (Dynein heavy chain, cytoplasmic)
- F46F11.1 (Inositol hexakisphosphate and diphosphoinositol-pentakisphosphate kinase)
- nhl-2 (B box-type domain-containing protein)
- vps-35 (Vacuolar protein sorting-associated protein 35)
- ced-5 (Dedicator of cytokinesis protein 1)
- osm-3 (Osmotic avoidance abnormal protein 3)
- skih-2 (Helicase SKI2W)
- rha-2 (Putative ATP-dependent RNA helicase rha-2)
- gap-3 (Ras-GAP domain-containing protein;SH2 domain-containing protein)
- clk-2 (Telomere length regulation protein clk-2)
- vars-1 (valine--tRNA ligase)
- mut-14 (RNA helicase)
- T05H10.1 (Ubiquitin carboxyl-terminal hydrolase 47)
- psme-4 (Proteasome activator complex subunit 4)
- tbc-17 (CRC domain-containing protein;Rab-GAP TBC domain-containing protein)
- pmr-1 (Calcium-transporting ATPase)
- nca-2 (Ion transport domain-containing protein)
- smg-1 (Serine/threonine-protein kinase smg-1)
- iars-1 (Isoleucine--tRNA ligase, cytoplasmic)
- toe-1 (HEAT repeat-containing protein 1 homolog)
- frm-1 (Moesin/ezrin/radixin homolog 1)
- gop-1 (Protein CLEC16A homolog)
- sax-7 (Fibronectin type-III domain-containing protein;Neuroglian)
- tat-5 (Phospholipid-transporting ATPase;putative phospholipid-transporting ATPase tat-5)
- pdfr-1 (Calcitonin receptor-like protein 1)
- wrn-1 (ATP-dependent helicase wrn-1)
- tag-151 (Pre-rRNA-processing protein TSR1 homolog)
- mod-5 (Transporter)
- qui-1 (Protein qui-1)
- msh-5 (MutS protein homolog 5)
- ints-2 (INTegrator complex Subunit homolog)
- met-2 (Histone-lysine N-methyltransferase met-2)
- fbxl-3 (Putative RNA-binding protein EEED8.10)
- tat-3 (Phospholipid-transporting ATPase)
- hecd-1 (E3 ubiquitin-protein ligase;E3 ubiquitin-protein ligase hecd-1)
- polq-1 (DNA polymerase theta)
- hgap-2 (Ral GTPase-activating protein subunit alpha/beta N-terminal domain-containing protein;Rap-GAP domain-containing protein)
- ric-7 (CRAL-TRIO domain-containing protein;DUF1336 domain-containing protein;uncharacterized protein)
- pde-2 (putative 3',5'-cyclic phosphodiesterase pde-2)
- tank-1 (Poly)
- ints-1 (Integrator complex subunit 1 RPB2-binding domain-containing protein)
- hzl-1 (DNA2/NAM7 helicase-like C-terminal domain-containing protein)
- rme-8 (J domain-containing protein)
- eel-1 (HECT-type E3 ubiquitin transferase)
- mrp-6 (Multidrug resistance-associated protein lethal(2)03659)
- let-23 (Receptor tyrosine-protein kinase let-23;receptor protein-tyrosine kinase)
- snt-5 (C2 domain-containing protein)
- mtm-6 (Phosphatidylinositol-3,5-bisphosphate 3-phosphatase MTMR6;phosphatidylinositol-3,5-bisphosphate 3-phosphatase)
- ocrl-1 (Rho-GAP domain-containing protein)
- Y54E2A.4 (Activating signal cointegrator 1 complex subunit 3;SEC63 domain-containing protein)
- gmps-1 (putative GMP synthase)
- tftc-1 (GTF3C1 extended winged-helix domain-containing protein)
- atl-1 (Serine/threonine-protein kinase ATR;non-specific serine/threonine protein kinase)
- rin-1 (Protein kinase domain-containing protein;Protein sprint;Rab-GAP TBC domain-containing protein;SH2 domain-containing protein;TLDc domain-containing protein;VPS9 domain-containing protein)
- trpp-8 (Trafficking protein particle complex subunit 8)
- R06F6.8 (Guanine nucleotide exchange factor subunit R06F6.8)
- acy-4 (adenylate cyclase)
- hipr-1 (Huntington interacting protein related 1)
- ddb-1 (DNA damage-binding protein 1)
- agef-1 (SEC7 domain-containing protein)
- glna-1 (glutaminase)
- npp-6 (NUP160 middle TPR domain-containing protein)
- daf-2 (Insulin-like receptor subunit beta;Protein kinase domain-containing protein;receptor protein-tyrosine kinase)
- vps-11 (Vacuolar protein sorting-associated protein 11 homolog)
- catp-6 (Cation-transporting ATPase 13A3;Cation-transporting P-type ATPase N-terminal domain-containing protein;putative cation-transporting ATPase catp-6)
- nmy-2 (Myosin-11)
- pac-1 (GTPase-activating protein pac-1;PH domain-containing protein;Rho-GAP domain-containing protein)
- cua-1 (P-type Cu(+) transporter)
- rrf-2 (RNA-directed RNA polymerase)
- unc-26 (Synaptojanin)
- lpd-3 (Bridge-like lipid transfer protein family member 1 C-terminal domain-containing protein)
- ttc-7 (TPR_REGION domain-containing protein;Tetratricopeptide repeat protein 7 N-terminal domain-containing protein)
- sel-2 (Putative neurobeachin homolog)
- dop-2 (Dopamine receptor 2)
- C56C10.11
- pkc-1 (Protein kinase C;Protein kinase C-like 1B)
- gex-3 (Membrane-associated protein gex-3)
- bre-3 (Beta-1,4-mannosyltransferase bre-3)
- rde-1 (Piwi domain-containing protein)
- rod-1 (Kinetochore-associated protein rod-1)
- cogc-3 (Conserved oligomeric Golgi complex subunit 3;Conserved oligomeric Golgi complex subunit 3 C-terminal domain-containing protein)
- ppk-3 (1-phosphatidylinositol-3-phosphate 5-kinase)
- pitr-1 (Phosphate transporter)
- eat-3 (Dynamin-like GTPase OPA1, mitochondrial)
- ncr-1 (NPC intracellular cholesterol transporter 1 homolog 1)
- gcy-12 (Receptor-type guanylate cyclase gcy-12)
- vha-7 (V-type proton ATPase 116 kDa subunit a 4)
- vps-54 (Vacuolar protein sorting-associated protein 54)
- kcnl-2 (Calmodulin-binding domain-containing protein)
- uba-1 (E1 ubiquitin-activating enzyme)
- phka-1 (Phosphorylase b kinase regulatory subunit;putative phosphorylase b kinase regulatory subunit alpha)
- sqv-6 (Xylosyltransferase sqv-6;protein xylosyltransferase)
- let-363 (Target of rapamycin homolog)
- plc-1 (1-phosphatidylinositol 4,5-bisphosphate phosphodiesterase epsilon-1;Phosphoinositide phospholipase C)
- cyld-1 (ubiquitinyl hydrolase 1)
- chc-1 (putative clathrin heavy chain 1)
- dkf-2 (Serine/threonine-protein kinase dkf-2)
- tbc-9 (Rab-GAP TBC domain-containing protein)
- zyg-9 (Zygote defective protein 9)
- rrf-3 (RNA-directed RNA polymerase)
- Y54E10A.11 (E3 ubiquitin-protein ligase listerin)
- Y45F10D.7 (Small-subunit processome Utp21 domain-containing protein)
- fln-1 (Calponin-homology (CH) domain-containing protein;FiLamiN (actin binding protein) homolog)
- znfx-1 (NFX1-type zinc finger-containing protein 1 homolog)
- vps-18 (Vacuolar protein sorting-associated protein 18 homolog)
- gpcp-2 (Putative glycerophosphocholine phosphodiesterase GPCPD1 homolog 2)
- nkcc-1 (Solute carrier family 12 member 1;Solute carrier family 12 member 9)
- gcn-1 (TOG domain-containing protein)
- rbc-1 (RAVE complex protein Rav1 C-terminal domain-containing protein)
- epg-5 (Ectopic P granules protein 5)
- trr-1 (Transcription-associated protein 1)
- rpm-1 (E3 ubiquitin-protein ligase rpm-1)
- fem-1 (Sex-determining protein fem-1)
- F44E7.4 (Insulin-degrading enzyme)
- ego-1 (RNA-directed RNA polymerase)
- smgl-1 (Neuroblastoma-amplified sequence)
- pezo-1 (Piezo-type mechanosensitive ion channel component 1)
- vps-13D (Ricin B-type lectin domain-containing protein)
- apc-17 (Anaphase-promoting complex subunit 1)
- K10C3.5 (Elongation factor-like 1;Tr-type G domain-containing protein)
- mtm-1 (Phosphatidylinositol-3,5-bisphosphate 3-phosphatase mtm-1)
- lars-1 (Leucine--tRNA ligase)
- unc-16 (JNK-interacting protein)
- egl-8 (1-phosphatidylinositol 4,5-bisphosphate phosphodiesterase;1-phosphatidylinositol 4,5-bisphosphate phosphodiesterase beta egl-8;Phosphoinositide phospholipase C)
- pifk-1A (1-phosphatidylinositol 4-kinase;PhosphoInositide Four Kinase (PI-4 Kinase))
- ced-7 (ABC transporter ced-7;ABC transporter domain-containing protein)
- rtel-1 (Regulator of telomere elongation helicase 1 homolog)
- gon-2 (LSDAT_euk domain-containing protein;Transient receptor potential channel)
- ikke-1 (Inhibitor of nuclear factor kappa-B kinase epsilon subunit homolog 1)
- rabx-5 (Rab5 GDP/GTP exchange factor)
- marc-6 (RING-type E3 ubiquitin transferase)
- xpo-3 (Exportin-T)
- unc-63 (Acetylcholine receptor subunit alpha-type unc-63)
